HOMEZ (homeobox and leucine zipper encoding)
Homo sapiens, ChEA3 tissue library, urinary

Content: genes co-expressed with the factor in samples of this tissue

Co-expressed genes (300):
ZNF552, ENTPD3, ZNF561, STON2, ATP8B1, ZFP62, ST3GAL5, CRIPTOP5, RP11-255H23.2, ZNF440, TMC7, RETREG3, TBX3, DDX18P5, RP1-95L4.2, ZNF33B, CCSER1, DGKH, SDR42E1, ERBB3, ANKRD50, IKZF2, RPL37P1, PTPN13, ARFGEF3,
KARS1P1, BTBD16, HEBP2, GTF2I, KRTAP5-9, CDC42EP3P1, UGT1A13P, EHF, ACP6, SGPL1, KRTAP5-7, LNX2, PTK6, SPG11, SERINC5, KHNYN, RAPGEFL1, CTNND1, RP11-507K12.1, GJB7, RP11-631M21.7, ZDHHC20, ZNF321P, TATDN2P2, PLEKHA7,
TMEM181, EIF4EBP2, RP1-315G1.1, PSMD10P1, TRAK1, BRWD1P3, ZNF846, NDUFS5P1, BCAS1, FER1L4, CROT, ARHGAP32, NPEPPS, PPFIBP2, DHRS2, ANKMY1, FOXA1, LONP2, DUOXA1, VSIG2, POF1B, LCOR, SP1, VWA8, RPS27P1,
SACK1F, RP11-386M24.5, SPDYE8, SPDYE16, FAM174B, HECTD2, RP11-420A21.1, ZNF252P, SLC68A2P, BNIP3P26, RP11-995C19.2, TP63, BNIP3P39, TMEM154, NIPAL2, ZNF587B, LRRC1, RP11-22B10.3, RP11-829H16.5, FRG1KP, SORL1, FAT1, RP11-180P8.4, STK32A, ACTR3C,
PLEKHH1, ZNF91, SLC39A9, MTMR8, ACOXL, TC2N, SIDT1, ZNF528, DENND2D, ZNF75BP, GCNT4, ESRP2, GS1-165B14.2, ZNF81, AC091492.2, BNIP3P8, BNIP3P42, ZNF776, DDI2, NRG4, SLC14A1, SLITRK6, SAMD12, CENPUP2, RP11-556O9.4,
GAPDHP42, ZNF626, BMP2KL, SSH3, ZNF41, IQANK1, TMPRSS4, SRP72P2, DUOX1, RP11-798G7.4, RP11-332O19.2, RP11-629O1.3, RP11-354B3.1, ZNF33A, MST1R, RP5-1049G16.4, OMG, SPDYE3, CYP19A1, ZNF799, POGK, AGO4, ZBTB7C, BNIP3P25, RP11-22C11.1,
KLF5, PPP1R11P2, ZNF33BP1, ERI2, TRIM27, BLCAP, AQP3, FAM110C, ZNF658, BCAS3, AC006461.2, SPDYE10, RPL9P30, ZNF436, MAP3K5, CYP4Z2P, NRBF2P5, IPO5P1, TRIM66, AC009310.1, FRY, UBXN2B, LYPD6B, RP11-474L11.5, PIK3C2B,
MAVS, MARK3P1, OXR1, NF1, PGAP1, SPINK1, SLX4IP, MR1, USP31, EXOC7, FGFR3, PLCH2, RPS15AP34, MCM9, GPD2, STK24, HPGD, MAST4, INAVA, DDX3P1, PEX13, BMP3, ZNF600, PLCD3, PTPRU,
NKPD1, ZNF737, KRR1P1, LNPEP, OR5P3, MCC, FARP2, GRHL2, RP11-927P21.5, DUX4L50, WDR74, DNM2, SLC38A2, RP11-325L12.5, COX6CP18, IL20RA, TMLHE, ZNF655, AC002543.2, TYRO3P, BCKDHB, TRIM13, ELAPOR2, WASH5P, SPIN3,
RP11-108M11.3, RP11-308D16.1, ERCC6, REL, MEAK7, RAB15, ZNF320, CYB5R2, SYTL1, AC013410.1, ARID1B, INPP4B, COX5BP3, SHH, PARP4, PATJ, OR5P1P, RP11-32A1.2, OR1J2, ATF7IP2, CTD-2062A1.2, POLR2J2, SCGB2B3P, CPNE3, ZMYM2,
KB-1562D12.3, RPL12P36, RP11-351O1.3, ZNF107, FAM20B, SLK, ZNF443, DTX4, ZNF708, ZNF808, PPARG, RAD51B, RP11-114M5.1, PPARGC1B, AC091069.1, FAM219B, SPICE1, ZDHHC13, SMIM22, MCCC2, ZNF175, FSTL4, CLDN20, C22orf23, EXOC4,
SNX14, COX6CP14, RPL18P10, NADSYN1, ZNF562, MECOM, MPZL2, OR5P2, ESRP1, NIPAL3, AC007000.10, TMEM63A, CYP4F12, RP1-168P16.3, MARCKSL1P1, PBX1, CILK1, ADGRF4, TRMT2B, FOXQ1, SACK1B, RP11-241J12.1, RELCH, ACER2, LPA
